Metapathway biotransformation Mus musculus WP1251
Mus musculus, Enrichr library WikiPathways 2016

Set type: genes taking part in a curated pathway
Resource: http://www.wikipathways.org/index.php/Download_Pathways

Genes (132):
Cyp51, Gpx5, Cyp2e1, Sult1e1, Chst3, Cyp19a1, Nat8l, Chst4, Fmo5, Hs3st6, UGT1A4, Hs6st1, Nat1, Cyp2u1, Cyp20a1, Chst10, Ephx2, Gal3st2, Mgst2, Akr7a5, Cyp2s1, Mgst1, Chst13, Hs6st3, Nnmt,
Sult2b1, Gsto2, CYP2F1, Ndst4, Cyp26c1, Gal3st1, Akr1b1, Cyp4v3, Kcnab2, Gstp1, UGT1A3, Fmo3, Gsto1, Akr1d1, CYP4F22, Sult1b1, Glyat, Ndst1, Comt, Fmo4, Gstm5, Cyp7b1, Chst8, Nat10, Ugt2a3,
Hs3st5, Cyp26a1, Cyp17a1, Ugt1a1, Cyp11a1, Fmo2, Kcnab3, Cyp26b1, CYP21A2, Inmt, NAT6, Gstz1, CHST6, Cyp11b1, Cyp8b1, Hs3st3a1, Gstm4, Chst2, Naa40, Chst9, Naa50, Fmo1, Ugt1a6a, Gss, Cyp1a2,
Hs3st2, Cyp1a1, Ndst2, Hs3st1, Chst12, Hs6st2, Mgst3, Hs2st1, Gstk1, Nat14, Chst7, Gal3st3, Cyp27b1, Naa30, Cyp39a1, Gsta5, Cyp2w1, Hs3st4, Cyp4x1, Hnmt, Cyp7a1, Ugt2a2, Ndst3, Gpx2, Sult4a1,
Cyp46a1, Gstm2, Cyp24a1, Sult1c2, Cyp11b2, Ephx1, Nat9, Naa20, Gpx4, Kcnab1, Cyp2r1, Gsr, Cyp4b1, Gstm3, Baat, Cyp1b1, Sult2a1, Hs3st3b1, Gpx3, Akr1a1, Cyp27a1, Tpmt, CYP4F2, Chst1, Nat8,
Sult6b1, Gsta3, Gpx1, Chst11, Gstcd, Chst14, Gal3st4
